iris
Homo sapiens, Harmonizome dataset TISSUES Text-mining Tissue Protein Expression Evidence Scores

The circular pigmented membrane behind the cornea, perforated by the pupil; the most anterior portion of the vascular tunic of the eye, it is made up of a flat bar of circular muscular fibers surrounding the pupil, a thin layer of smooth muscle fibers by which the pupil is dilated, thus regulating the amount of light entering the eye, and posteriorly two layers of pigmented epithelial cells. (BRENDA Tissue and Enzyme Source Ontology, BTO_0000653)

Set type: tissue
Association: protein-tissue associations from automated text-mining of biomedical literature
Measurement: association by text-mining

Genes (54):
- TAC1 (tachykinin precursor 1)
- TRPC7 (transient receptor potential cation channel subfamily C member 7)
- TACR3 (tachykinin receptor 3)
- TACR1 (tachykinin receptor 1)
- KNG1 (kininogen 1)
- TACR2 (tachykinin receptor 2)
- ADRA1A (adrenoceptor alpha 1A)
- LTA4H (leukotriene A4 hydrolase)
- MME (membrane metalloendopeptidase)
- B3GAT1 (beta-1,3-glucuronyltransferase 1)
- SP9 (Sp9 transcription factor)
- LTBP1 (latent transforming growth factor beta binding protein 1)
- PTGDS (prostaglandin D2 synthase)
- IMPA1 (inositol monophosphatase 1)
- POU4F2 (POU class 4 homeobox 2)
- EDNRA (endothelin receptor type A)
- STX8 (syntaxin 8)
- ACHE (acetylcholinesterase (Yt blood group))
- MYRF (myelin regulatory factor)
- CLEC2A (C-type lectin domain family 2 member A)
- WDR20 (WD repeat domain 20)
- NPTXR (neuronal pentraxin receptor)
- HRH3 (histamine receptor H3)
- NPY (neuropeptide Y)
- NPS (neuropeptide S)
- ADRA1B (adrenoceptor alpha 1B)
- ACKR5 (atypical chemokine receptor 5)
- OPN4 (opsin 4)
- COMT (catechol-O-methyltransferase)
- MIXL1 (Mix paired-like homeobox)
- CALCA (calcitonin related polypeptide alpha)
- NLE1 (notchless homolog 1)
- SARS1 (seryl-tRNA synthetase 1)
- CHAT (choline O-acetyltransferase)
- FBXO17 (F-box protein 17)
- CHRM3 (cholinergic receptor muscarinic 3)
- ACE (angiotensin I converting enzyme)
- MYH11 (myosin heavy chain 11)
- PLA2G1B (phospholipase A2 group IB)
- GAL (galanin and GMAP prepropeptide)
- ADRA1D (adrenoceptor alpha 1D)
- GUCY2C (guanylate cyclase 2C)
- NPR1 (natriuretic peptide receptor 1)
- PAX3 (paired box 3)
- SLC18A3 (solute carrier family 18 member A3)
- SLC1A3 (solute carrier family 1 member 3)
- DICER1 (dicer 1, ribonuclease III)
- HRH1 (histamine receptor H1)
- HRH2 (histamine receptor H2)
- MLANA (melan-A)
- GLUL (glutamate-ammonia ligase)
- PPY (pancreatic polypeptide)
- MB (myoglobin)
- GHRL (ghrelin and obestatin prepropeptide)
